# HNF1A

Organism: Homo sapiens
Source: miEAA, TransmiR Transcription factors precursor

microRNAs (36):
hsa-mir-10396a, hsa-mir-4789, hsa-mir-3128, hsa-mir-4701, hsa-mir-663a, hsa-mir-5591, hsa-mir-938, hsa-mir-194-2, hsa-mir-4485, hsa-mir-4648, hsa-mir-568, hsa-mir-6509, hsa-mir-604, hsa-mir-12125, hsa-mir-192, hsa-mir-7854, hsa-mir-190a, hsa-mir-3648-2, hsa-mir-16-1, hsa-mir-15a, hsa-mir-122, hsa-mir-4790, hsa-mir-1229, hsa-mir-6072, hsa-mir-9986,
hsa-mir-26a-1, hsa-mir-4260, hsa-mir-7845, hsa-mir-6076, hsa-mir-4700, hsa-mir-28, hsa-mir-3138, hsa-mir-4796, hsa-mir-3145, hsa-mir-3133, hsa-mir-4673
